# schwannomatosis

Organism: Homo sapiens
Source: GenCC gene-disease validity submissions

Genes (2):
- SMARCB1 (SWI/SNF related BAF chromatin remodeling complex subunit B1): supportive (autosomal dominant, Orphanet) PMID:17357086 PMID:23401320
- LZTR1 (leucine zipper like post translational regulator 1): definitive (autosomal dominant, G2P) PMID:25480913

Identifier: MONDO:0008075
